RecQ family helicase-topoisomerase III complex
Aspergillus nidulans FGSC A4, Gene Ontology annotations

A complex containing a RecQ family helicase and a topoisomerase III homologue (a member of the topoisomerase type IA subfamily); may also include one or more additional proteins; conserved from E. coli to human.

Identifier: GO:0031422
Synonyms: RecQ helicase-Topo III complex
Parent terms: is a DNA helicase complex; part of chromosome
Aspect: cellular component
Evidence codes: IBA biological aspect of ancestor; IEA electronic annotation

Genes annotated directly (1):
- ANIA_04555 (DNA topoisomerase 3): part of, IBA; IEA
